CEBPD
Homo sapiens, Enrichr library Transcription Factor PPIs

Set type: proteins that physically interact with the named protein or belong to its complex

Genes (29):
CEBPA CEBPB CEBPE CEBPG CREBBP DLG4 E2F1 EP300 FANCD2 GTF2F1 HDAC1 HDAC3 HDAC4 IL6 IPO4 NCOA3 PIAS4 POU1F1 RB1 RELA SIAH2 SMAD3 SMAD4 SPAG5 SPI1
SUMO2 TRIM26 UBR5 XPO1
